Organism: Xenopus laevis
Source: Alliance of Genome Resources disease annotations
Evidence codes: IEA electronic annotation

Associated genes (2):
- trit1.S (tRNA isopentenyltransferase 1 S homeolog): implicated via orthology, IEA based on TRIT1 (Hsa)
- trit1.L (tRNA isopentenyltransferase 1 L homeolog): implicated via orthology, IEA based on TRIT1 (Hsa)

Disease: combined oxidative phosphorylation deficiency 35
A combined oxidative phosphorylation deficiency characterized by global developmental delay with intellectual disability, microcephaly, and early-onset seizures that has material basis in homozygous or compound heterozygous mutation in the TRIT1 gene on chromosome 1p34.2.
Identifier: DOID:0111464
Synonyms: COXPD35; TRIT1 DEFICIENCY; TRIT1-RELATED CONDITION
Parent terms: is a autosomal recessive disease; is a combined oxidative phosphorylation deficiency
